Organism: Rattus norvegicus
Source: Rat Genome Database disease ontology annotations
Evidence codes: ISO sequence orthology; ISS sequence or structural similarity

Genes annotated directly (1):
- Cldn16 (claudin 16): ISO from OMIM; ISO from ClinVar PMID:10390358; ISS from MouseDO

Disease: renal hypomagnesemia 3
A hypomagnesemia characterized by autosomal recessive inheritance of excessive urinary Ca(2+) and Mg(2+) excretion that has material basis in homozygous or compound heterozygous mutation in the CLDN16 gene on chromosome 3q28.
Identifier: DOID:0060880
Synonyms: CLDN16-RELATED CONDITION; familial primary hypomagnesemia with hypercalciuria and nephrocalcinosis without severe ocular involvement; FHHNC without severe ocular involvement; HOMG3; primary hypomagnesemia due to defect in renal tubular transport of magnesium; renal hypomagnesemia type 3
Parent terms: is a primary hypomagnesemia
